positive regulation of bleb assembly
Macaca mulatta, Gene Ontology annotations

Any process that activates or increases the frequency, rate or extent of bleb assembly.

Identifier: GO:1904172
Synonyms: positive regulation of cell blebbing; up regulation of bleb assembly; up regulation of cell blebbing; up-regulation of bleb assembly; up-regulation of cell blebbing; upregulation of bleb assembly
Parent terms: is a positive regulation of plasma membrane bounded cell projection assembly; is a regulation of bleb assembly
Regulates: positively regulates bleb assembly
Aspect: biological process
Evidence codes: IEA electronic annotation

Genes annotated directly (2):
- P2RX7 (purinergic receptor P2X 7): involved in, IEA
- ANLN (anillin, actin binding protein): involved in, IEA
